Organism: Homo sapiens
Source: GenCC gene-disease validity submissions

Genes (1):
- ARMC9 (armadillo repeat containing 9): definitive (autosomal recessive, ClinGen) PMID:28625504 PMID:29159890; strong (autosomal recessive, Labcorp Genetics (formerly Invitae)) PMID:251422 PMID:251460; definitive (autosomal recessive, G2P) PMID:28625504; strong (autosomal recessive, PanelApp Australia) PMID:28625504

Disease: Joubert syndrome 30
Identifier: MONDO:0033308
